# vascular disease

Organism: Danio rerio
Source: Alliance of Genome Resources disease annotations
Further genes annotated only to more specific terms: 2222
Evidence codes: IEA electronic annotation

A cardiovascular system disease that primarily affects the blood vessels which includes the arteries, veins and capillaries that carry blood to and from the heart.

Associated genes (50):
- adipoqa (adiponectin, C1Q and collagen domain containing, a): marker via orthology, IEA based on ADIPOQ (Hsa)
- adipoqb (adiponectin, C1Q and collagen domain containing, b): marker via orthology, IEA based on ADIPOQ (Hsa)
- apoea (apolipoprotein Ea): marker via orthology, IEA based on Apoe (Rno)
- apoeb (apolipoprotein Eb): marker via orthology, IEA based on Apoe (Rno)
- btg2 (BTG anti-proliferation factor 2): marker via orthology, IEA based on Btg2 (Rno)
- ccr11.1 (chemokine (C-C motif) receptor 11.1): marker via orthology, IEA based on Ccr5 (Rno)
- cdc14aa (cell division cycle 14Aa): implicated via orthology, IEA based on CDC14 (Sce)
- cdc14ab (cell division cycle 14Ab): implicated via orthology, IEA based on CDC14 (Sce)
- cdc14b (cell division cycle 14B): implicated via orthology, IEA based on CDC14 (Sce)
- col4a1 (collagen, type IV, alpha 1): implicated via orthology, IEA based on COL4A1 (Hsa)
- cpb2 (carboxypeptidase B2 (plasma)): marker via orthology, IEA based on CPB2 (Hsa)
- cps1 (carbamoyl-phosphate synthase 1, mitochondrial): implicated via orthology, IEA based on CPS1 (Hsa)
- dll4 (delta like canonical Notch ligand 4): implicated via orthology, IEA based on Dll4 (Rno)
- edn2 (endothelin 2): marker via orthology, IEA based on EDN2 (Hsa)
- f2 (coagulation factor II, thrombin): implicated via orthology, IEA based on F2 (Hsa)
- f3a (coagulation factor III, tissue factor a): marker via orthology, IEA based on F3 (Hsa)
- f3b (coagulation factor III, tissue factor b): marker via orthology, IEA based on F3 (Hsa)
- f5 (coagulation factor V): implicated via orthology, IEA based on F5 (Hsa)
- f8 (coagulation factor VIII, procoagulant component): implicated via orthology, IEA based on F8 (Hsa)
- glo1 (glyoxalase 1): implicated via orthology, IEA based on GLO1 (Hsa)
- gsna (gelsolin a): implicated via orthology, IEA based on GSN (Hsa)
- gsnb (gelsolin b): implicated via orthology, IEA based on GSN (Hsa)
- hbl1 (hexose-binding lectin 1): implicated via orthology, IEA based on MBL2 (Hsa)
- hbl2 (hexose-binding lectin 2): implicated via orthology, IEA based on MBL2 (Hsa)
- hbl4 (hexose-binding lectin 4): implicated via orthology, IEA based on MBL2 (Hsa)
- hrh3 (histamine receptor H3): implicated via orthology, IEA based on Hrh3 (Rno)
- id2a (inhibitor of DNA binding 2a): marker via orthology, IEA based on Id2 (Rno)
- il1fma (interleukin-1 family member A): implicated via orthology, IEA based on IL1RN (Hsa)
- iqgap1 (IQ motif containing GTPase activating protein 1): marker via orthology, IEA based on Iqgap1 (Rno)
- mbl2 (mannose binding lectin 2): implicated via orthology, IEA based on MBL2 (Hsa)
- mhc2d8.45b1 (major histocompatibility complex class II d8.45b1): implicated via orthology, IEA based on HLA-DQB1 (Hsa)
- mhc2dab (major histocompatibility complex class II DAB gene): implicated via orthology, IEA based on HLA-DQB1 (Hsa)
- mhc2dbb (major histocompatibility complex class II DBB gene): implicated via orthology, IEA based on HLA-DQB1 (Hsa)
- mhc2dcb (major histocompatibility complex class II DCB gene): implicated via orthology, IEA based on HLA-DQB1 (Hsa)
- mhc2dgb (major histocompatibility complex class II DGB gene): implicated via orthology, IEA based on HLA-DQB1 (Hsa)
- mmp14a (matrix metallopeptidase 14a (membrane-inserted)): implicated via orthology, IEA based on MMP14 (Hsa)
- mmp14b (matrix metallopeptidase 14b (membrane-inserted)): implicated via orthology, IEA based on MMP14 (Hsa)
- mmp2 (matrix metallopeptidase 2): implicated via orthology, IEA based on MMP2 (Hsa)
- mmp9 (matrix metallopeptidase 9): marker via orthology, IEA based on MMP9 (Hsa) | implicated via orthology, IEA based on Mmp9 (Rno)
- pdcd4b (programmed cell death 4b): marker via orthology, IEA based on Pdcd4 (Rno)
- pecam1b (platelet and endothelial cell adhesion molecule 1b): implicated via orthology, IEA based on Pecam1 (Rno)
- phactr1 (phosphatase and actin regulator 1): implicated via orthology, IEA based on PHACTR1 (Hsa)
- proca (protein C (inactivator of coagulation factors Va and VIIIa), a): implicated via orthology, IEA based on PROC (Hsa)
- proza (protein Z, vitamin K-dependent plasma glycoprotein a): marker via orthology, IEA based on PROZ (Hsa)
- prozb (protein Z, vitamin K-dependent plasma glycoprotein b): marker via orthology, IEA based on PROZ (Hsa)
- rapgef3 (Rap guanine nucleotide exchange factor (GEF) 3): marker via orthology, IEA based on Rapgef3 (Rno)
- sele (selectin E): implicated via orthology, IEA based on Sell (Rno)
- spp1 (secreted phosphoprotein 1): implicated via orthology, IEA based on SPP1 (Hsa)
- tfpia (tissue factor pathway inhibitor a): marker via orthology, IEA based on TFPI (Hsa)
- thbd (thrombomodulin): implicated via orthology, IEA based on THBD (Hsa)

Identifier: DOID:178
Synonyms: vascular diseases; vascular disorder; vascular tissue disease
Parent terms: is a cardiovascular system disease
Child terms with annotated genes: artery disease (1673); ischemic colitis (3); thrombosis (96); STING-associated vasculopathy with onset in infancy (1); hereditary arterial and articular multiple calcification syndrome (10); anterior ischemic optic neuropathy (15); varicocele (11); capillary disease (26); retinal vascular disease (242); hepatic vascular disease (81); ischemia (1233); peripheral vascular disease (312); scimitar syndrome (2); vascular hemostatic disease (202); cerebrovascular disease (953); vasculitis (167); vein disease (75); Embolism and Thrombosis (105); Aneurysm (161); Reperfusion Injury (244); Angiomatosis (13); Veno-Occlusive Disease (17); Vascular Tissue Neoplasms (142); Myocardial Ischemia (655); vascular skin disease (203)
